Organism: Homo sapiens
Source: DGIdb

Targets (41):
- KCNA4 (potassium voltage-gated channel subfamily A member 4): blocker; ChEMBL
- KCNG3 (potassium voltage-gated channel modifier subfamily G member 3): blocker; ChEMBL
- KCNA3 (potassium voltage-gated channel subfamily A member 3): blocker; ChEMBL
- KCNC2 (potassium voltage-gated channel subfamily C member 2): blocker; ChEMBL
- KCNQ4 (potassium voltage-gated channel subfamily Q member 4): blocker; ChEMBL
- KCNQ3 (potassium voltage-gated channel subfamily Q member 3): blocker; ChEMBL
- KCNG1 (potassium voltage-gated channel modifier subfamily G member 1): blocker; ChEMBL
- KCNA6 (potassium voltage-gated channel subfamily A member 6): blocker; ChEMBL
- KCNQ2 (potassium voltage-gated channel subfamily Q member 2): blocker; ChEMBL
- KCNS2 (potassium voltage-gated channel modifier subfamily S member 2): blocker; ChEMBL
- KCNC3 (potassium voltage-gated channel subfamily C member 3): blocker; ChEMBL
- KCNA1 (potassium voltage-gated channel subfamily A member 1): blocker; ChEMBL
- KCNH1 (potassium voltage-gated channel subfamily H member 1): blocker; ChEMBL
- KCNC4 (potassium voltage-gated channel subfamily C member 4): blocker; ChEMBL
- KCNH5 (potassium voltage-gated channel subfamily H member 5): blocker; ChEMBL
- KCNQ5 (potassium voltage-gated channel subfamily Q member 5): blocker; ChEMBL
- KCNB1 (potassium voltage-gated channel subfamily B member 1): blocker; ChEMBL
- KCNS3 (potassium voltage-gated channel modifier subfamily S member 3): blocker; ChEMBL
- KCNB2 (potassium voltage-gated channel subfamily B member 2): blocker; ChEMBL
- KCNA7 (potassium voltage-gated channel subfamily A member 7): blocker; ChEMBL
- KCNH4 (potassium voltage-gated channel subfamily H member 4): blocker; ChEMBL
- KCNC1 (potassium voltage-gated channel subfamily C member 1): blocker; ChEMBL
- KCNA2 (potassium voltage-gated channel subfamily A member 2): blocker; ChEMBL
- KCND2 (potassium voltage-gated channel subfamily D member 2): blocker; ChEMBL
- KCNQ1 (potassium voltage-gated channel subfamily Q member 1): blocker; ChEMBL
- KCNA10 (potassium voltage-gated channel subfamily A member 10): blocker; ChEMBL
- KCNH2 (potassium voltage-gated channel subfamily H member 2): blocker; ChEMBL
- KCNF1 (potassium voltage-gated channel modifier subfamily F member 1): blocker; ChEMBL
- KCNG4 (potassium voltage-gated channel modifier subfamily G member 4): blocker; ChEMBL
- KCNA5 (potassium voltage-gated channel subfamily A member 5): blocker; ChEMBL
- KCNH7 (potassium voltage-gated channel subfamily H member 7): blocker; ChEMBL
- KCND1 (potassium voltage-gated channel subfamily D member 1): blocker; ChEMBL
- KCND3 (potassium voltage-gated channel subfamily D member 3): blocker; ChEMBL
- KCNV1 (potassium voltage-gated channel modifier subfamily V member 1): blocker; ChEMBL
- KCNG2 (potassium voltage-gated channel modifier subfamily G member 2): blocker; ChEMBL
- KCNH3 (potassium voltage-gated channel subfamily H member 3): blocker; ChEMBL
- KCNV2 (potassium voltage-gated channel modifier subfamily V member 2): blocker; ChEMBL
- NAT2 (N-acetyltransferase 2): FDA, PharmGKB
- KCNS1 (potassium voltage-gated channel modifier subfamily S member 1): blocker; ChEMBL
- KCNH8 (potassium voltage-gated channel subfamily H member 8): blocker; ChEMBL
- KCNH6 (potassium voltage-gated channel subfamily H member 6): blocker; ChEMBL

Compound: AMIFAMPRIDINE PHOSPHATE
